# Lymphoma, Mantle-Cell

Organism: Homo sapiens
Source: Harmonizome dataset HuGE Navigator Gene-Phenotype Associations
Set type: phenotype
Association: gene-phenotype associations by automated GWAS curation
Measurement: genetic association by text-mining

Genes (13):
ATM, CD5, CDK2, CDKN1B, CDKN2A, CDKN2B, FCGR2A, FCGR3A, MDM2, MYC, RB1, TP53, VEGFA
